Probenecid
Homo sapiens, Enrichr library MAGMA Drugs and Diseases

Set type: genes mapped to variants associated with a trait
Resource: https://github.com/nybell/drugsets/tree/main/DATA/GENESETS

Genes (9):
- G6PD (glucose-6-phosphate dehydrogenase)
- PANX1 (pannexin 1)
- SLC22A11 (solute carrier family 22 member 11)
- ABCB1 (ATP binding cassette subfamily B member 1)
- ABCC1 (ATP binding cassette subfamily C member 1 (ABCC1 blood group))
- SLC22A6 (solute carrier family 22 member 6)
- SLCO1C1 (solute carrier organic anion transporter family member 1C1)
- AR (androgen receptor)
- SLC22A8 (solute carrier family 22 member 8)
